DEMETHYLENCECALIN
Homo sapiens, Probes & Drugs

Targets (5):
- ALDH1A1 (aldehyde dehydrogenase 1 family member A1): biochemical pActivity 4.85
- CYP3A4 (cytochrome P450 family 3 subfamily A member 4): biochemical pActivity 4.5
- HPGD (15-hydroxyprostaglandin dehydrogenase): biochemical pActivity 4.6
- RORC (RAR related orphan receptor C): biochemical pActivity 4.72
- TDP1 (tyrosyl-DNA phosphodiesterase 1): biochemical pActivity 4.65
